Sm-like protein family complex
Homo sapiens, Gene Ontology annotations

A protein complex containing members of the Like-Sm family of proteins, which includes both the Sm proteins and the Lsm proteins, and which generally form hexameric or heptameric ring structures which bind to RNA. While some of these ring complexes may form independently of RNA, many only form in association with their target RNA. In addition to Lsm-family proteins, many of these complexes contain additional protein members. Members of this family of complexes include the snRNPs which comprise the majority of the spliceosome. Others are involved in the 5' to 3' degradation pathways of mRNAs in the cytoplasm and of unspliced transcripts in the nucleus, as well as other diverse roles.

Identifier: GO:0120114
Parent terms: is a protein-containing complex
Child terms with annotated genes: small nuclear ribonucleoprotein complex (146); SMN complex (10); pICln-Sm protein complex (6); SMN-Gemin2 complex (1); SMN-Sm protein complex (18); Lsm2-8 complex (7); Lsm1-7-Pat1 complex (5)
Aspect: cellular component
Evidence codes: IBA biological aspect of ancestor

Genes annotated directly (1):
- GEMIN7 (gem nuclear organelle associated protein 7): part of, IBA

Further genes annotated to more specific terms (156):
LSM11, CYP1B1-AS1, PRPF8, Homo sapiens (human) HSALNT0143440, Homo sapiens (human) HSALNT0209346, CD2BP2, BUD13, LSM6, RNVU1-30, PRPF3, ZMAT5, LOC100132062, Homo sapiens (human) HSALNT0098818, DDX46, SNRNP200, LOC107986337, PRPF31, ARFGEF1, LSM10, LOC107986528, LOC105370614, EFTUD2, PHF5A, LOC105370088, GEMIN6,
SF3A2, LUC7L, LSM2, CENATAC, Homo sapiens (human) non-protein coding lnc-SERHL2-4:2, SNRPE, LOC124904972, LINC03126, HTATSF1, SNIP1, SNU13, SF3B5, SNRNP27, LSM1, LOC124904613, TSSC4, SNRPB, ATP1A1-AS1, Homo sapiens (human) HSALNT0001802, ZMAT2, LSM7, SNRNP70, PRPF6, AAR2, PPIH,
LOC124906134, SNRNP35, Homo sapiens (human) HSALNT0290308, USP39, TXNL4B, GEMIN2, LOC100128988, GEMIN8, ZCRB1, RN7SK, PRPF40B, SMN1, STRAP, SNRPB2, SF3A1, LOC107984784, SNRPF, CLNS1A, Homo sapiens (human) HSALNT0290309, SF3B4, LOC124903091, Homo sapiens (human) non-coding RNA, LINC01780, TXNL4A, LOC105375683,
FMR1, MEPCE, SNRNP40, LOC124902190, RNPC3, LUC7L2, PRPF18, SF3B3, LOC124905314, U2SURP, SF3B6, SF3B1, C1RL-AS1, SNRPA, LINC02580, LOC124904137, TAF12-DT, RBM42, LOC124906376, Homo sapiens (human) HSALNT0001803, Homo sapiens (human) HSALNT0278423, SNRPD2, LINC00869, Homo sapiens (human) HSALNT0290310, SNRPA1,
RBMX2, TGS1, SF3A3, DDX20, ZRSR2, SNRPC, SNRPD3, LOC105377596, SNRPGP15, OVAAL, Homo sapiens (human) RNA, U12 small nuclear, PVT1, Homo sapiens (human) ncRNA, USP2-AS1, TTTY14, ENO1-AS1, LUC7L3, WEE2-AS1, SNRPG, HEXIM1, Homo sapiens (human) novel transcript, antisense to SNX6, LOC124904135, LARP7, Homo sapiens (human) novel transcript, Homo sapiens (human) non-protein coding lnc-HM13-3:1,
Homo sapiens (human) RNA, U11 small nuclear, PRPF40A, SNRPN, SNRNP48, LOC105378690, LINC00265, LSM5, SART3, LSM4, PDCD7, SF3B2, Homo sapiens (human) non-protein coding lnc-SERHL2-4:1, DDX39B, GEMIN4, GEMIN5, LOC105370449, SART1, Homo sapiens (human) HSALNT0290307, SNRNP25, LOC124903931, PRPF4, LSM8, PRPF39, SNRPD1, LSM3,
DDX23, LINC01138, Homo sapiens (human) HSALNT0290304, SLU7, LINC00471, LINC00910
